# Squamous cell carcinoma, keratinizing

Organism: Homo sapiens
Source: DisGeNET, all sources
Class: Neoplastic Process

Score below 0.1, mostly text-mined (6):
PDLIM7, CDKN2A, TP53, BCL2, CFAP97, H3P10

UMLS: C0334247
